# MP_ABNORMAL_QT_VARIABILITY

Organism: Mus musculus
Source: MSigDB 2026.2.Mm, Mammalian Phenotype Ontology

anomaly in the index of beat-to-beat QT interval fluctuations (temporal QT interval variability), normally expressed as a unitless negative number reflecting beat-to-beat changes in ventricular repolarization; an increased, positive QTVI number indicates significant repolarization abnormalities

Members (14):
- Nfic (nuclear factor I/C)
- Gatm (glycine amidinotransferase (L-arginine:glycine amidinotransferase))
- Ndufa8 (NADH:ubiquinone oxidoreductase subunit A8)
- Gbp2 (guanylate binding protein 2)
- Aff2 (AF4/FMR2 family, member 2)
- Eprs1 (glutamyl-prolyl-tRNA synthetase 1)
- Cecr2 (CECR2, histone acetyl-lysine reader)
- Slc13a5 (solute carrier family 13 (sodium-dependent citrate transporter), member 5)
- Phactr4 (phosphatase and actin regulator 4)
- Impact (impact, RWD domain protein)
- Ucp1 (uncoupling protein 1 (mitochondrial, proton carrier))
- Scarb2 (scavenger receptor class B, member 2)
- Nhlh1 (nescient helix loop helix 1)
- Parp2 (poly (ADP-ribose) polymerase family, member 2)

Exact source: MP:0004156
